Gene set: PMC9386181-Table9.XLSX-BFT-Unnamed 5 PITX1
Species: Homo sapiens
Database: Enrichr library Rummagene transcription factors
Study: PMC9386181
Set type: gene sets mined from supplementary tables of open-access papers
Resource: https://rummagene.com/

Genes (48):
AKIRIN2, ARSK, BMP1, BORCS8, C1R, CDK1, CRTC1, DCAKD, EBF4, EIF3C, EIF3CL, ERAP1, FASTKD5, FBXW8, FSD2, HAPLN3, HTATIP2, IBA57, ING4, ITPA, JMJD4, KCNA5, KCTD15, LDHD, LIX1,
MAML3, MAVS, MGARP, MGST2, MLF2, MRPL51, MRPS26, NCAPD2, NDUFC1, PCED1A, PLBD1, PMF1, PMF1-BGLAP, PRMT3, RAB33B, RFXANK, SNAP47, SUGP1, TAPBPL, TMEM161A, WHAMM, YJEFN3, ZSCAN2
